# decreased sebaceous gland number

Organism: Mus musculus
Source: Mouse Genome Informatics, Mammalian Phenotype annotations of single-gene genotypes

fewer than normal numbers of the holocrine glands that secrete sebum into the hair follicles, or in hairless areas into ducts

Genes whose perturbation gives this phenotype (3):
- Ash1l (ASH1 like histone lysine methyltransferase): Ash1l<Gt(AL0395)Wtsi>/Ash1l<Gt(AL0395)Wtsi> PMID:26333994
- Awat2 (acyl-CoA wax alcohol acyltransferase 2): Awat2<tm1.2Golc>/Awat2<tm1.2Golc> PMID:32851726; Awat2<tm1.2Golc>/Y PMID:32851726
- Lmna (lamin A): Lmna<tm2Stw>/Lmna<tm2Stw> PMID:12748643

Identifier: MP:0013192
Synonyms: reduced sebaceous gland number
Parent terms: is a abnormal sebaceous gland number
